Gene set: PSN1
Species: Homo sapiens
Database: Harmonizome dataset Achilles Cell Line Gene Essentiality Profiles
Description: Human pancreatic adenocarcinoma cell line. (BRENDA Tissue and Enzyme Source Ontology, BTO_0005179)
Set type: cell line
Association: gene-cell line associations by sensitivity of cell line to gene knockdown
Measurement: relative cell proliferation

Increased fitness (168):
SLC36A2, HTR7, PLD2, FDX1, HLA-C, SREBF2, VEZF1, PVR, SOX5, RPL23AP64, RNPEP, RAD17, RABGGTA, EIF2D, TUBA3C, DCP1A, PLXNC1, ZNF32, FABP1, FIP1L1, ZNF626, NDUFA2, TFAP2E, TMEM94, DPP3,
SHC1, AP3B1, SLC12A3, SARDH, NPTXR, ANXA3, BCL7A, AKAP9, SHLD2, PRSS33, UCK1, NAPEPLD, LIPM, FASN, RFX2, MYB, FRMPD2, EXOSC1, TGM5, ALPG, GPR22, SRCAP, PDIA6, PARP6, HMGXB4,
CRADD, SERHL, ALDH1B1, CELF3, GRHL2, SLC16A12, POU2F2, PPME1, ABL2, XAB2, LOC93432, ONECUT2, DGKB, ST6GALNAC4, COL13A1, KRT85, PRDX1, PEBP4, ZNF81, KCNG4, CSTB, CHML, AHR, EIF2B1, ADAMTS16,
KRT1, DRC8, TUBGCP3, SPPL2A, MYO1A, PLXNA3, MCTP2, PRCC, PRPF6, RNF213, MCHR2, PPM1G, ENPP6, ZBTB24, OXCT2, NACA4P, CD1C, RICTOR, DMAP1, STRN3, ZNF485, SYT1, INSM1, KLK12, LOC256374,
ANAPC16, GALNT4, H2AZ1, UBR1, POC1B-GALNT4, MORF4L1, XIAP, CYP2A6, PARP14, NDUFA11, ENSA, IGLL1, DNAJB4, DNAJC7, TCF19, RPE, LPGAT1, LTK, NGB, TMLHE, GABRQ, SULT1A1, NAPG, BMPR1A, LTB,
IL10, ZBTB16, MS4A6A, GRK1, SSX2, SASH3, BRPF3, ATP8B1, INHBC, U2SURP, PROKR2, KDM4C, METTL4, AOC2, IFNA1, CNGA2, CYP11A1, L3MBTL1, CNGB1, AP1S2, ZMYND11, CDK19, PAX8, COL4A2, CSF3,
PPP1R12B, HAND2, RNH1, IRS2, CCND3, PISD, ZNF398, PLXNB1, PDCD6IP, NEK11, DDX6, NQO2, RIC8B, UBE2F, LIG4, RGL4, RBP2, GTF3C3

Decreased fitness (147):
TSN, SLC4A8, SLC26A11, RHPN2, MAPK1, FECH, LYVE1, SCGB1A1, ZNF322P1, TMX3, GK, LBR, POLR2J4, PPM1M, PTPN1, ADNP, KCNE1, STX17, RNF144B, NKX2-5, PDK2, CTU1, CD58, PFKFB3, GNAQ,
ZNF322, MTCH2, GNPNAT1, TRIR, ASPH, MAFK, OSR1, GCLC, HOXA6, SUGT1, PLPPR3, SATL1, ICAM4, HSD11B1L, MKX, CST4, BRAP, CCL26, DCLRE1C, SLC30A1, PCDHAC1, ZNF222, NKX2-2, CCL24, E4F1,
COX10, PSMC2, TAS2R5, GPR151, SLC35E2B, CBLB, ATP6V1G2, TMED3, INHBB, PCDHA2, ARID1A, THRAP3, PDE3A, IFNA2, F2RL1, NOTCH2, OR3A3, PKD2L1, CKLF-CMTM1, AP4S1, PAICS, PCDHB4, CYP26A1, CHD1, SOHLH1,
NPRL2, MC5R, ITGA7, ARID1B, ERCC6L, DLL3, OR2B2, MAP2K3, OR2T5, NRDC, DAP, SOD3, RAB1B, WDR90, PDE6C, HELLS, SLC5A9, SLC39A5, NAAA, COPS5, AP2M1, SEC62, SLC16A7, DDB2, TNFAIP8L2-SCNM1,
S100A4, DHRS4, SLCO1B1, ABCA5, SLC1A5, POLR2J, ARSL, LILRA2, RIOK1, GALR2, GLYCTK, IL16, SRSF1, CASP14, ZNRF2, GPR143, LDHB, NAV3, ACSL4, NME7, ATOH7, TRPV3, LSAMP, IMPACT, H3-4,
SECISBP2L, USP6, TWF1, HSPA1A, MAP2K6, NUP205, OGFOD1, MTFMT, NR3C2, GPR31, SLITRK5, KLRB1, LRRK2, SLC6A4, TRPM2, DDIT4, SLC12A5, SLC28A2, ISCU, FAM120A, STK35, CLXN
